Organism: Homo sapiens
Source: Enrichr library Rare Diseases AutoRIF ARCHS4 Predictions
Set type: genes associated with a disease
Resource: https://amp.pharm.mssm.edu/geneshot/

Genes (200):
ACAP1, ADAM8, ADCY7, ADGRE5, ADORA2A, AKNA, APBB1IP, ARAP1, ARHGAP25, ARHGAP27, ARHGAP30, ARHGAP4, ARHGAP45, ARHGAP9, ARHGEF1, ARID5A, ARRB2, ATP2A3, BCL3, BTG1, BTN3A1, BTN3A3, CARD11, CARMIL2, CCDC69,
CCDC88B, CCDC88C, CD37, CD3E, CD4, CD48, CD53, CD6, CDC42SE1, CORO1A, CORO7, CRTC2, CSK, CYBC1, CYTH1, CYTH4, CYTIP, DEF6, DENND1C, DENND2D, DENND4B, DHX58, DOCK10, DOCK2, DOCK8,
DUSP2, EHBP1L1, EHD1, ELF4, EML3, ETS1, EVL, FBRS, FCMR, FERMT3, FGD3, FMNL1, FNBP1, GAK, GBP2, GIMAP5, GMIP, GNAI2, GPSM3, GRK2, GRK6, HCK, HCLS1, HLA-A, HLA-B,
HLA-DRB1, HLA-E, IFI16, IKZF1, IL10RA, IL16, IL21R, IL4R, INPP5D, IRF1, IRF5, IRF9, ISG20, ITGAL, JAK3, KDM2A, KLF13, LAPTM5, LCP1, LCP2, LGALS9, LILRB1, LILRB2, LIMD2, LITAF,
LPXN, LRCH4, LSP1, LY75, LYN, MAN2B1, MAP4K1, MGAT1, MLLT6, MOB3A, MX2, MYO1G, MYO9B, NBEAL2, NCF1, NCF1B, NCF1C, NCKAP1L, NFKB1, NFKB2, NLRC5, NOD2, OAS2, OGFR, P2RY10,
P2RY8, PACS1, PARP10, PARP12, PARVG, PIK3AP1, PIK3CD, PIK3R5, PILRA, PLCB2, PLEKHO1, PPM1M, PPP1R16B, PPP1R18, PPP6R1, PRKCD, PRKCH, PSD4, PTK2B, PTPN6, PTPRC, RAC2, RAPGEF1, RASAL3, RASGRP2,
RASSF5, RELB, RFTN1, RHOG, RIN3, RPS6KA1, RUNX3, SASH3, SBNO2, SELPLG, SEPTIN9, SH3BP1, SIPA1, SLAMF1, SLC15A3, SMAP2, SOCS1, SP140, STAT5A, STAT5B, STAT6, STK4, STX11, STXBP2, SUN2,
TAGAP, TAP1, TBC1D10C, TCIRG1, TEP1, TFEB, TGFB1, THEMIS2, TMC6, TMC8, TNFAIP8, TNFRSF14, TNFRSF1B, TNIP1, TRAF1, TRAF3IP3, TRAPPC10, TRIM22, TRIM25, TYK2, VASP, VAV1, WAS, WIPF1, ZAP70

Gene list: Angioimmunoblastic lymphadenopathy with dysproteinemia
